Phenotype: Low pulse pressure
Species: Homo sapiens
Database: Human Phenotype Ontology gene annotations
Description: Reduced amplitude of the pulse pressure (systolic blood pressure minus diastolic blood pressure).
Identifier: HP:0030851
Parent terms: is a Abnormal pulse pressure

Genes with this phenotype in their diseases (1):
- ALB (albumin): Congenital analbuminemia (ORPHA:86816, occasional)
